GOBP_MAMMARY_GLAND_FORMATION
Mus musculus, MSigDB 2026.2.Mm, GO biological process

mammary gland formation

Exact source: GO:0060592

Members (8):
Pax3, Bmp4, Nrg3, Fgf10, Tbx3, Tbx2, Lrp6, Gli3
